Kinase: TSSK6 (testis specific serine kinase 6)
Species: Homo sapiens
Database: KEA3, Cheng.PPI library
Content: binding partners compiled by Cheng and colleagues

Interacting proteins (8):
H2AC20, H2AX, H3C1, HSP90AA1, HSP90AB1, HSPA1A, HSPA4, HSPA8
